Organism: Schizosaccharomyces pombe
Source: PomBase single-locus phenotype annotations

Genes whose perturbation gives this phenotype (7):
- mto1 (gamma tubulin complex linker Mto1): mto1-427 (amino_acid_mutation, Not assayed or wild type, microscopy) PMID:36980258; mto1delta (deletion, microscopy) PMID:36980258
- mto2 (gamma tubulin complex linker Mto2): mto2delta (deletion, cell growth assay) PMID:15800064
- cdc12 (cytokinetic formin Cdc12): cdc12-112 (amino_acid_mutation, Not assayed or wild type, microscopy) PMID:12791993
- cdc11 (SIN component scaffold protein cdc11): cdc11-119 (unknown, Not assayed or wild type, microscopy) PMID:12791993
- cdc7 (serine/threonine protein kinase SIN pathway Cdc7): cdc7-24 (unknown, Not assayed or wild type, microscopy) PMID:12791993
- mzt1 (putative mitotic spindle organizing protein Mzt1): mzt1+ (wild_type, Knockdown, microscopy) PMID:24006493
- cdc14 (SIN component Cdc14): cdc14-118 (amino_acid_mutation, Not assayed or wild type, microscopy) PMID:12791993

Phenotype: post-anaphase array absent from cell
A cell phenotype observed in the vegetative growth phase of the life cycle in which the cell does not contain a detectable post-anaphase array of microtubules.
Identifier: FYPO:0003126
Synonyms: absent post-anaphase array; PAA absent from cell; post-anaphase array absent from cell during vegetative growth; post-anaphase microtubule array absent from cell
Parent terms: is a abnormal post-anaphase array
